Organism: Homo sapiens
Source: ChEA3 tissue library, circulatory
Content: genes co-expressed with the factor in samples of this tissue

Co-expressed genes (300):
KCTD18, RALGAPA1, SNX13, AHI1, BCLAF3, DZIP3, ZNF417, ANKAR, ZNF615, TRIM4, KRIT1, NAB1, ZNF160, BRAF, CEP350, EPC2, RELCH, ACADSB, ZDHHC17, ZNF605, PPP2R2B, SLC38A9, ZNF148, MLH3, STX17,
ALG11, ZNF44, DENND1B, CCDC66, OGA, ZNF519, MIA3, PAXBP1, ZNF283, TMEM161B, GOLGB1, WHAMMP3, SMC5, ZNF441, FBXO25, ZNF655, ZNF225, DOK6, UBE3A, USP45, VPS13A, SECISBP2, XRN1, NCOA2, SAMD8,
KIAA0232, ZNF470, GCC2, ZNF248, DELEC1, TMF1, ZNF141, HLA-L, RUFY3, TRAPPC6B, USP47, FAM13B, CHD9, ANKRD36, SENP6, ZNF550, ATP11B, MTO1, FBXL4, CCDC14, YAF2, SETDB2, UBR1, ANKRD44, ZNF644,
TTBK2, POLR1HASP, KIDINS220, PPP1R12A, MON2, PCNX4, C21orf91, PUS7L, ERBIN, SPEF2, CCDC7, USP33, FER, KIAA2012, ZNF587B, ANGEL2, VPS36, TTC14, PRDM5, MYSM1, RNASEL, RSBN1L, TUT4, EDRF1, SHPRH,
ZNF136, SH3YL1, OSBPL8, ZNF638, ZNF81, PWWP2A, ZNF621, CSPP1, NR1D2, ZNF347, ZNF558, ZNF736, AC024560.3, KMT2C, CRYBG3, FNBP4, RBAK, SETD2, SIAH1, PPM1A, STK3, TMEM220, TASOR2, CYLD, SPG11,
SETX, ALMS1, CAPS2, PPIP5K2, ZNF37A, BEND6, GPATCH2L, TRIM23, SBF2, MED13, CEP162, PTAR1, C6orf163, KANSL1L, PHF20L1, HELZ, ZFP30, PGGT1B, USP34, CPLANE1, SPAG9, TOGARAM1, FAM47E, CPN2, ZNF549,
CLHC1, CATSPERB, GABPB2, BLTP1, ZNF585A, GOLGA2P5, TERF1, NBEAL1, LASP1NB, ZBTB41, TRPM7, CCDC144BP, SLC2A5, BTAF1, USP15, FAM135A, PTGR2, AC107081.1, FBXL3, TSEN2, DMXL1, ZNF233, LPGAT1, PLGLB1, CHD2,
RBM39, ARHGAP12, ERCC6L2, CAPN7, IRAK1BP1, ENPP7P8, ZNF37BP, SUGT1P3, ZNF776, ZNF814, ZNF675, TAOK1, CLOCK, MCTP2, MKLN1, JMY, LYST, RP11-33B1.1, GK5, CCDC122, PTH2R, TAB3, REV3L, ZFYVE16, FPGT,
ZNF439, SHOC2, PPP4R2, DOCK2, DENND4A, BRD10, RASEF, OXR1, POLK, ZMYM6, QRSL1P3, ATAD2B, GTF2H2, ZSCAN30, ELF2, ATG2B, ZNF546, MAGI2, BLTP3B, BDP1, DYRK2, TRIM52, PEX1, TBL1XR1, PPFIA1,
VPS13B, ZNF280D, EEIG2, MARK3, FAM133B, DNAJB14, SYNE1, CLK4, OR11A1, ARHGAP15, SHC4, ACSM2B, SCAF8, ZNF91, PLEKHA5, PURA, ANKUB1, ZNF555, SMIM18, NF1, FCRL3, KCNT2, CDKL5, BMPR1A, AKAP9,
PJA2, KLF12, DYNC2H1, MYO9A, SPDYE1, TUBE1, PCNX1, C8orf34, ZDBF2, SLC15A2, STXBP3, PHF3, SOD2, CBLB, CREBZF, CNST, TET2, ZHX1, SMAD4, RP11-526D8.11, KIF27, CCT6A3P, RBMXL1, DICER1, MINDY2,
VPS54, SOS1, UBR2, ZNF480, EFCAB6, CFAP69, RIF1, ASH1L, ZNF788P, SYNE2, FAM110C, CCDC91, LPO, TIGD1, AGO3, TBC1D12, ZNF528, VNN3P, ARHGAP5, NPHP3, ZRANB3, FAM151B, BMS1P1, WDR7, CTD-2554C21.2

Transcription factor: ZNF197 (zinc finger protein 197)
